# Asb1 (ankyrin repeat and SOCS box-containing 1)

Organism: Mus musculus
Source: RegNetwork

Targets (2):
- Nfe2 (nuclear factor, erythroid derived 2)
- Hoxb8 (homeobox B8)
